Organism: Homo sapiens
Source: miEAA, miRTarBase mature

microRNAs (12):
- hsa-miR-4307
- hsa-miR-5197-3p
- hsa-miR-335-5p
- hsa-miR-3929
- hsa-miR-6770-5p
- hsa-miR-485-5p
- hsa-miR-490-3p
- hsa-miR-5189-3p
- hsa-miR-1253
- hsa-miR-4251
- hsa-miR-6884-5p
- hsa-miR-4478

microRNA set: TSPAN15
